ANKZF1 (ankyrin repeat and zinc finger peptidyl tRNA hydrolase 1)
Homo sapiens, ChEA3 tissue library, all tissues

Content: genes co-expressed with the factor in samples of this tissue

Co-expressed genes (300):
MTND6P25, AC007386.3, RP5-1174J21.1, ASB16, PCDHAC2, POMT2, CDK5RAP3, ZNF658B, TMC6, ACAP1, NAT14, PTP4A2P1, FAM86B2, AHSA2P, OMA1, CLUHP3, MEX3A, ARHGEF1, AL031664.1, TMC8, EVL, ZNF671, RASGRP2, ABCA7, CYP4F32P,
SRSF5, PFKFB4, HDAC11, AP1G2, CCDC116, TTLL3, CCDC88B, LUC7L, DENND1C, GRIPAP1, ARHGAP45, NLRP1, LENG8, SH2B1, GOLGA8A, JMJD7-PLA2G4B, AKNA, TNFRSF25, PSD4, CYTH1, SLX4, CSAD, GOLGA8B, SEPTIN1, TBC1D10C,
ATP6V0E1P1, CARMIL2, NLRC3, RASAL3, WASH2P, MLLT6, DGKA, BTN3A1, MAN2C1, NLRC5, TFAP4, RBL2, PLCG1, PIK3CD, RNF44, CCDC88C, SYTL1, CLASRP, ATF6B, LRCH4, UBA7, FGD3, NSUN5P1, FHIP2B, LIMD2,
FAM193B, DGKD, NPIPA1, FCMR, DNHD1, CDK20, MAP4K1, NEK9, ENGASE, CD247, RP11-1079K10.1, RNF166, IGFBP1, PIK3IP1, CORO1A, SUN2, CD37, EML3, SIPA1, SH2D3C, ZAP70, PABPN1, ARHGAP4, STAT6, ITGAL,
MOB3A, HOGA1, CDC42SE1, SLAMF6, ZFP3, PSPN, PLEKHM1P1, KHNYN, TMEM63A, KDM4B, TXNIP, PCED1A, ARHGAP9, NMNAT1, RP1-276J11.2, CHST6, HVCN1, SNRNP70, RGS14, GRK2, LY6G5B, TYK2, DENND4B, DEF6, GATD1,
RPL12P24, NOP53, KMT2B, CORO7, CYFIP2, ARHGAP30, VARS2, ANKRD13D, RABL2B, IL16, TCF7, PDZK1P1, SFI1, NBEAL2, ETS1, GIMAP1, AHSG, TXK, TRAF3IP3, ANO9, PSTPIP1, PBX2, TECPR1, BPIFB2, SLC12A9,
SPSB3, TUBGCP6, ZNF318, FMNL1, SLX1A, GVINP1, CROCC, STAT5B, PNISR, CLK1, HCLS1, PLA2G6, ZBTB25, GPC2, CIRBP, UBAP1L, CRTC2, ARFGEF1, HLA-E, P2RY8, D2HGDH, PEX26, SRRM2, ASPSCR1, ATG16L2,
IRF3, STX16-NPEPL1, ABTB1, ASGR1, ARHGAP27, NARF, SOCS5P2, NHLH2, DPRXP4, AC024937.6, CARD11, RIPOR2, PTK2B, KMT5C, SELL, SLC13A5, ATP2A3, PLCXD1, INO80B, SNX29, WASH5P, ICAM3, PBXIP1, UNC13D, WASH6P,
CDK10, TAF1C, OGT, HDAC6, B3GALT1, SAP25, CPNE1, ZC3H11A, TLE5, EDN3, ATM, SYNRG, SLC35E2B, RSRP1, EZH1, HEXD, RP11-347C18.4, CCNL2, PIDD1, CYYR1, CD3E, AC069063.2, YPEL3, PGGHG, CASP8,
PRXL2C, WAS, RBM33, TMEM259, SAMD3, IKZF3, DDIT4, RBM5, EEF1DP7, CLK2, SMAP2, ARHGAP25, FLYWCH1, DDX17, SASH3, TRIM22, KCNG4, SPN, GPC3, PHF21A, PILRB, SH2B2, OSBPL7, CD6, RBM6,
JAML, ZNF692, CUL9, ATXN2L, MAPK8IP3, ST6GAL1, SEMA4G, FCHO1, HLA-DMB, CAPN10, STX16, PI4KAP2, CD8B2, ITIH2, GAK, SSTR3, AKAP17A, ULK3, KCP, TMEM198B, P4HTM, DPH7, HDAC5, CCDC183, DCAF11,
JAK3, SMARCAL1, MYO1G, MIB2, ING5, ANO8, GSDMB, RP11-49C9.2, VWFP1, RAB24, GIMAP5, FAM53B, TEPSIN, PRKD2, FLT3LG, HDAC10, CHKB-CPT1B, DNM2, LTB4R, ACSF3, ABCD4, ECHDC2, FAR2P4, HEMK1, SPOCK2
